Organism: Mus musculus
Source: Gene Ontology annotations
Aspect: biological process
Evidence codes: IDA direct assay

Genes annotated directly (1):
- Asph (aspartate-beta-hydroxylase): involved in, IDA PMID:22123818

Further genes annotated to more specific terms (95):
Actn2, Add1, Add2, Add3, Apc, Apc2, Arhgef2, Arpc2, Atxn7, Aurkb, Avil, Bbof1, Bmerb1, Camsap1, Camsap2, Camsap3, Capg, Capza1, Capza1b, Capza2, Capza3, Capzb, Carmil1, Carmil2, Ccdc88c,
Cfl1, Cfl2, Cib1, Ckap2, Ckap2l, Clasp1, Clasp2, Cracd, Diaph3, Dstn, Eml4, Eps8, Evl, F2rl1, Fgf13, Flii, Gas2l1, Gas2l2, Gsn, Hdac6, Hdgfl3, Htr1a, Katnb1, Kif21a, Lima1,
Lmod1, Lmod2, Lmod3, Map1a, Map1b, Map1s, Map2, Map6d1, Mid1, Mid1ip1, Mtpn, Nav3, Nes, Pdxp, Pik3ca, Plek, Plekhh2, Rdx, Rp1, Scin, Sema5a, Sh3bp1, Shroom2, Spast, Specc1l,
Spef1, Stmn2, Svil, Swap70, Taok1, Tmod1, Tmod2, Tmod3, Tmod4, Tpm1, Tpx2, Trim54, Trpv4, Ttbk2, Twf1, Twf2, Vil1, Vill, Wdr1, Wdr47

GO term: regulation of protein depolymerization
Any process that modulates the frequency, rate or extent of protein depolymerization.
Identifier: GO:1901879
Synonyms: regulation of protein polymer breakdown; regulation of protein polymer catabolic process; regulation of protein polymer catabolism; regulation of protein polymer degradation
Parent terms: is a regulation of protein-containing complex disassembly
Regulates: regulates protein depolymerization
Child terms with annotated genes: regulation of actin filament depolymerization (50); regulation of intermediate filament depolymerization (1); regulation of microtubule depolymerization (45); negative regulation of protein depolymerization (74); positive regulation of protein depolymerization (20)
